# lipid catabolic process

Organism: Homo sapiens
Source: Harmonizome dataset GO Biological Process Annotations 2023
Set type: biological process
Association: gene-biological process associations from curated gene annotations
Measurement: association by literature curation

The chemical reactions and pathways resulting in the breakdown of lipids, compounds soluble in an organic solvent but not, or sparingly, in an aqueous solvent. (Gene Ontology, GO_0016042)

Genes (22):
LCP1, PLA2G1B, LIPC, ACADL, HSD17B14, PNLIP, APOA4, CES1P1, PLAAT3, LIPI, PNLIPRP1, STS, PPT1, PLA1A, LIPG, HSD11B1, LIPE, CYP3A4, CYP1A2, CES1, AOAH, SIRT2

Link: http://amigo.geneontology.org/amigo/term/GO_0016042
